Organism: Rattus norvegicus
Source: miRDB v6.0
Method: targets predicted by MirTarget, scored from 50 to 100; a score above 80 is most likely real

Predicted targets, score 80 to 90 (18):
- Tmem47 (transmembrane protein 47)
- C5h1orf159 (similar to human chromosome 1 open reading frame 159)
- Cd5l (Cd5 molecule-like)
- C1h10orf88 (similar to human chromosome 10 open reading frame 88)
- Nxpe3 (neurexophilin and PC-esterase domain family, member 3)
- Lrrc28 (leucine rich repeat containing 28)
- Epm2aip1 (EPM2A interacting protein 1)
- Arhgap28 (Rho GTPase activating protein 28)
- Plat (plasminogen activator, tissue type)
- Ythdf1 (YTH N6-methyladenosine RNA binding protein F1)
- Six4 (SIX homeobox 4)
- Rnf39 (ring finger protein 39)
- Pa2g4 (proliferation-associated 2G4)
- Mpc1 (mitochondrial pyruvate carrier 1)
- Srsf3 (serine and arginine rich splicing factor 3)
- Lynx1 (Ly6/neurotoxin 1)
- Slc45a3 (solute carrier family 45, member 3)
- Eml4 (EMAP like 4)

Predicted targets, score 90 to 100 (6):
Atg7 Mbd2 Pnpt1 Robo2 Smc6 Tp53inp2

microRNA: rno-miR-3544
